BERBAMINE CTD 00001312
Homo sapiens, Enrichr library DSigDB

Set type: genes related to a drug: targets, kinase assay hits, perturbation signatures and literature links
Resource: http://tanlab.ucdenver.edu/DSigDB/DSigDBv1.0/

Genes (11):
BCL2L1, BID, BIRC5, CASP3, CCND1, CHUK, CYP3A4, HSD17B10, NFKBIA, RELA, TNFAIP3
